Organism: Homo sapiens
Source: Enrichr library Rare Diseases GeneRIF Gene Lists
Set type: genes associated with a disease
Resource: https://www.ncbi.nlm.nih.gov/gene/about-generif

Genes (48):
AMH BAMBI BCAT1 BMI1 C5AR1 CD34 COL3A1 DYSF FLI1 FLVCR1 GATA1 GATA2 HBG2 KLF1 MAPK14 NR3C1 PIM1 PPARA PRMT3 RNF168 RPL11 RPL15 RPL26 RPL27 RPL31
RPL35A RPL5 RPS10 RPS14 RPS15A RPS16 RPS17 RPS19 RPS24 RPS26 RPS27 RPS28 RPS29 RPS6KB1 RPSA SBDS SERPINE1 TFRC TGFB1 THPO TNF TP53 TSR2

Gene list: Diamond-Blackfan anemia
